Organism: Homo sapiens
Source: miEAA, miRTarBase mature

microRNAs (37):
- hsa-miR-128-3p
- hsa-miR-138-2-3p
- hsa-miR-183-5p
- hsa-miR-1976
- hsa-miR-2113
- hsa-miR-216a-3p
- hsa-miR-27a-3p
- hsa-miR-27b-3p
- hsa-miR-3152-3p
- hsa-miR-3163
- hsa-miR-3199
- hsa-miR-340-5p
- hsa-miR-365a-5p
- hsa-miR-365b-5p
- hsa-miR-3681-3p
- hsa-miR-4279
- hsa-miR-4438
- hsa-miR-4460
- hsa-miR-4659a-3p
- hsa-miR-4659b-3p
- hsa-miR-4722-3p
- hsa-miR-4727-3p
- hsa-miR-4729
- hsa-miR-4740-3p
- hsa-miR-498-5p
- hsa-miR-5010-3p
- hsa-miR-513a-5p
- hsa-miR-5197-5p
- hsa-miR-5696
- hsa-miR-6727-3p
- hsa-miR-6747-3p
- hsa-miR-6778-3p
- hsa-miR-6875-3p
- hsa-miR-7151-3p
- hsa-miR-7159-3p
- hsa-miR-8052
- hsa-miR-8063

microRNA set: TIGD2
